# tRNA dihydrouridine synthesis

Organism: Arabidopsis thaliana
Source: Gene Ontology annotations
Aspect: biological process
Evidence codes: IBA biological aspect of ancestor; IEA electronic annotation

The process whereby a uridine in a transfer RNA is converted to dihydrouridine.

Genes annotated directly (1):
- AT5G47970 (Aldolase-type TIM barrel family protein): involved in, IEA; IBA

Genes annotated directly: involved in, IEA (4):
- AT3G49640 (Aldolase-type TIM barrel family protein)
- AT3G63510 (FMN-linked oxidoreductases superfamily protein)
- AT4G38890 (FMN-linked oxidoreductases superfamily protein)
- AT5G67220 (FMN-linked oxidoreductases superfamily protein)

Identifier: GO:0002943
Parent terms: is a tRNA modification
